Organism: Drosophila melanogaster
Source: Alliance of Genome Resources disease annotations
Evidence codes: IEA electronic annotation

Associated genes (4):
- ARY (Aldo-keto reductase on Y): implicated via orthology, IEA based on AKR1D1 (Hsa)
- CG10638 (uncharacterized protein): implicated via orthology, IEA based on AKR1D1 (Hsa)
- CG10863 (uncharacterized protein): implicated via orthology, IEA based on AKR1D1 (Hsa)
- CG9436 (uncharacterized protein): implicated via orthology, IEA based on AKR1D1 (Hsa)

Disease: congenital bile acid synthesis defect 2
A congenital bile acid synthesis defect characterized by rapid progession of severe cholestatic liver disease, decreased levels of chenodeoxycholic acid and cholic acid in the serum and urine, and malabsorption of fat and fat-soluble vitamins that has material basis in homozygous or compound heterozygous mutation in the AKR1D1 gene on chromosome 7q33.
Identifier: DOID:0111069
Synonyms: AKR1D1-RELATED CONDITION; AKR1D1-RELATED DISORDERS; Bile acid synthesis defect, congenital, 2; CBAS2; cholestasis with delta(4)-3-oxosteroid 5-beta-reductase deficiency; congenital bile acid synthesis defect type 2 (CBAS2)
Parent terms: is a congenital bile acid synthesis defect
